Compound: SKF 38393
Species: Homo sapiens
Database: DSigDB
Evidence: text mining of abstracts

Genes named with it (4):
- ACIN1 (apoptotic chromatin condensation inducer 1): PMID 20454461, 19690230, 24528137, 23238327, 21242715, 22262823
- ADCY8 (adenylate cyclase 8): PMID 19799904, 20211700, 23799052, 23973317, 21865666, 20138148
- SLC25A20 (solute carrier family 25 member 20): PMID 20340165, 24005109, 24276118, 24201047, 23933216
- TACR2 (tachykinin receptor 2): PMID 20600343, 21557291, 24717351, 21812869, 23799052, 22561101
